Organism: Aspergillus nidulans FGSC A4
Source: Gene Ontology annotations
Aspect: molecular function
Evidence codes: IBA biological aspect of ancestor; IEA electronic annotation

Genes annotated directly (1):
- triA (putative mRNA capping nucleoside-triphosphatase): enables, IBA; IEA

Further genes annotated to more specific terms (1):
rai1

GO term: polynucleotide 5'-phosphatase activity
Catalysis of the reaction: a 5'-phosphopolynucleotide + H2O = a polynucleotide + phosphate.
Identifier: GO:0004651
Parent terms: is a phosphatase activity
Child terms with annotated genes: mRNA 5'-diphosphatase activity (1); mRNA 5'-triphosphate monophosphatase activity (1)
